Organism: Homo sapiens
Source: miEAA, GO Annotations indirect mature

microRNAs (61):
- hsa-miR-548b-3p
- hsa-miR-200b-3p
- hsa-miR-5688
- hsa-miR-4726-3p
- hsa-miR-548o-3p
- hsa-miR-7-1-3p
- hsa-let-7c-5p
- hsa-miR-190a-3p
- hsa-miR-1279
- hsa-miR-4699-3p
- hsa-let-7f-5p
- hsa-miR-7-2-3p
- hsa-let-7i-5p
- hsa-miR-4768-5p
- hsa-miR-4724-5p
- hsa-miR-4480
- hsa-miR-125a-3p
- hsa-miR-1915-3p
- hsa-miR-6840-3p
- hsa-miR-2054
- hsa-miR-5582-3p
- hsa-miR-802
- hsa-miR-19a-3p
- hsa-miR-202-3p
- hsa-miR-6809-3p
- hsa-miR-7151-3p
- hsa-miR-19b-3p
- hsa-miR-5588-3p
- hsa-miR-495-3p
- hsa-let-7a-5p
- hsa-miR-610
- hsa-miR-4328
- hsa-miR-1323
- hsa-miR-132-3p
- hsa-miR-5680
- hsa-miR-552-5p
- hsa-let-7d-5p
- hsa-miR-192-3p
- hsa-miR-98-5p
- hsa-miR-33a-3p
- hsa-miR-6764-5p
- hsa-let-7g-5p
- hsa-miR-302c-5p
- hsa-miR-200c-3p
- hsa-miR-6833-3p
- hsa-miR-4753-3p
- hsa-miR-4458
- hsa-let-7b-5p
- hsa-miR-4500
- hsa-miR-494-3p
- hsa-miR-106a-3p
- hsa-miR-1252-3p
- hsa-miR-548v
- hsa-miR-5011-5p
- hsa-miR-4511
- hsa-let-7e-5p
- hsa-miR-526b-5p
- hsa-miR-429
- hsa-miR-8084
- hsa-miR-3691-3p
- hsa-miR-4438

microRNA set: histone H3-K27 methylation (GO:0070734)
